amyloid-beta formation (GO:0034205)
Mus musculus, miEAA, GO Annotations indirect mature

microRNAs (37):
mmu-miR-1195, mmu-miR-125a-5p, mmu-miR-125b-5p, mmu-miR-129-5p, mmu-miR-136-5p, mmu-miR-15a-5p, mmu-miR-17-5p, mmu-miR-186-5p, mmu-miR-195a-5p, mmu-miR-199b-3p, mmu-miR-204-5p, mmu-miR-211-5p, mmu-miR-297a-5p, mmu-miR-298-5p, mmu-miR-29a-3p, mmu-miR-29b-3p, mmu-miR-29c-3p, mmu-miR-301b-3p, mmu-miR-3089-5p, mmu-miR-3108-5p, mmu-miR-324-3p, mmu-miR-328-3p, mmu-miR-339-5p, mmu-miR-340-5p, mmu-miR-343,
mmu-miR-3473c, mmu-miR-351-5p, mmu-miR-377-3p, mmu-miR-3970, mmu-miR-466f-3p, mmu-miR-466q, mmu-miR-467f, mmu-miR-669c-3p, mmu-miR-672-3p, mmu-miR-7b-5p, mmu-miR-874-3p, mmu-miR-9-5p
